Organism: Xenopus laevis
Source: Alliance of Genome Resources curated wild-type expression (part 3 of 3)

Genes expressed here, continued:
- pitx1.L: (NF stage 26 to 32, RNA in situ) PMID:11520678
- pitx2.L: (NF stage 33 and 34, RNA in situ) PMID:30428378; (NF stage 26, RNA in situ) PMID:27158779; 14 more
- pitx2.S: (NF stage 31, RNA in situ) PMID:22177902; (NF stage 29 and 30, RNA in situ) PMID:22285814; 9 more
- pitx3.L: (NF stage 21, RNA in situ) PMID:11287205; (NF stage 28, RNA in situ) PMID:11287205; 1 more
- pitx3.S (paired like homeodomain 3 S homeolog): (NF stage 18, RNA in situ) PMID:25446028
- pjvk.L: (NF stage 24, RNA in situ) PMID:15254896
- pkd2.L: (NF stage 12.5, RNA in situ) PMID:30428378; (NF stage 20, RNA in situ) PMID:30428378; 2 more
- pkdcc.2.S: (NF stage 24, RNA in situ) PMID:27016259; (NF stage 11 to 13, RNA in situ) PMID:27016259; 3 more
- pkdcc.S: (NF stage 26, RNA in situ) PMID:26270962; (NF stage 26, RNA in situ) PMID:27209239; 7 more
- pmp22.L: (NF stage 14 to 25, RNA in situ) PMID:24360908; (NF stage 15, RNA in situ) PMID:25616247; 1 more
- pnhd.L (pinhead L homeolog): (NF stage 10 to 12, RNA in situ) PMID:32859582; (NF stage 14, RNA in situ) PMID:32859582
- pnp.L: (NF stage 28, RNA in situ) PMID:19598125
- post.L: (NF stage 11 to 13, RNA in situ) PMID:1718676; (NF stage 10.5, RNA in situ) PMID:21098561; 2 more
- pou3f4.L (POU class 3 homeobox 4 L homeolog): (NF stage 20, RNA in situ) PMID:20209433; (NF stage 24, RNA in situ) PMID:10559482
- pou5f3.2.L: (NF stage 17, RNA in situ) PMID:16651543; (NF stage 10 to 11, RNA in situ) PMID:26660397; 1 more
- ppan.L: (NF stage 28, RNA in situ) PMID:21558383; (NF stage 35 and 36, RNA in situ) PMID:21558383; 1 more
- ppard.S: (NF stage 11, RNA in situ) PMID:24367589
- ppm1d.L: (NF stage 26 to 32, RNA in situ) PMID:28634230
- prdm1.L: (NF stage 1 to 40, RNA in situ) PMID:30157169
- prdm1.S: (NF stage 21, RNA in situ) PMID:25690332; (NF stage 26, RNA in situ) PMID:25690332
- prdx1.S: (NF stage 33 and 34, RNA in situ) PMID:21920462
- prdx2.L: (NF stage 27 to 28, RNA in situ) PMID:21920462; (NF stage 33 and 34, RNA in situ) PMID:21920462; 1 more
- prdx3.S: (NF stage 18 to 20, RNA in situ) PMID:21920462; (NF stage 33 and 34, RNA in situ) PMID:21920462; 1 more
- prdx5.L: (NF stage 18 to 20, RNA in situ) PMID:21920462; (NF stage 23 to 24, RNA in situ) PMID:21920462
- prdx6.S: (NF stage 27 to 28, RNA in situ) PMID:21920462; (NF stage 23 to 24, RNA in situ) PMID:21920462; 1 more
- prickle1.S: (NF stage 35 and 36, RNA in situ) PMID:22028899; (NF stage 25, RNA in situ) PMID:22028899; 3 more
- prickle2.L: (NF stage 35 and 36, RNA in situ) PMID:22028899
- prkcsh.L: (NF stage 10.5, RNA in situ) PMID:26671672
- prkd1.L: (NF stage 20, RNA in situ) PMID:15893974
- prkg1.S: (NF stage 29 and 30, RNA in situ) PMID:15763213
- prmt7.L: (NF stage 40, RNA in situ) PMID:30127333; (NF stage 25, RNA in situ) PMID:30127333; 2 more
- prpf39.L: (NF stage 32, RNA in situ) PMID:19681139
- ptbp1.S: (NF stage 14 to 16, RNA in situ) PMID:23124965; (NF stage 33 and 34, RNA in situ) PMID:23124965
- ptbp2.L: (NF stage 24, RNA in situ) PMID:23124965; (NF stage 33 and 34, RNA in situ) PMID:23124965
- ptbp3.S: (NF stage 33 and 34, RNA in situ) PMID:23124965
- ptch1.S: (NF stage 33 and 34 to 35/36, RNA in situ) PMID:27320915; (NF stage 20, RNA in situ) PMID:27320915; 7 more
- ptch2.L: (NF stage 20, RNA in situ) PMID:17320852
- ptp4a3.L: (NF stage 33 and 34, RNA in situ) PMID:24376839; (NF stage 37 and 38, RNA in situ) PMID:24376839; 1 more
- ptpn13.L: (NF stage 26 to 29/30, RNA in situ) PMID:16086323; (NF stage 28, RNA in situ) PMID:16086323
- ptpn3.S: (NF stage 18, RNA in situ) PMID:15893974
- ptprd.S: (NF stage 19, RNA in situ) PMID:10727868
- ptprs.S: (NF stage 19, RNA in situ) PMID:10727868
- qki.S: (NF stage 18, RNA in situ) PMID:9303534
- rad21.S: (NF stage 26 to 32, RNA in situ) PMID:28634230
- rara.L (retinoic acid receptor alpha L homeolog): (NF stage 12, RNA in situ) PMID:16979153; (NF stage 32, RNA in situ) PMID:16839186; 6 more
- rarb.L: (NF stage 33 and 34, RNA in situ) PMID:16839186; (NF stage 29 and 30, RNA in situ) PMID:16839186
- rarg.L: (NF stage 15, RNA in situ) PMID:27320915; (NF stage 15 to 20, RNA in situ) PMID:27320915; 3 more
- rarg.S: (NF stage 19, RNA in situ) PMID:8199051; (NF stage 11, RNA in situ) PMID:8199051
- rasl11b.L: (NF stage 10.5 to 29/30, RNA in situ) PMID:16278889
- rb1.S: (NF stage 26 to 29/30, RNA in situ) PMID:17188261
- rbfox2.L: (NF stage 13, RNA in situ) PMID:15763213
- rbm24.L: (NF stage 20 to 21, RNA in situ) PMID:21839736; (NF stage 28, RNA in situ) PMID:22954963; 4 more
- rbm38.L: (NF stage 11.5, RNA in situ) PMID:22261149; (NF stage 13, RNA in situ) PMID:22261149
- rbmx.S (RNA binding motif protein X-linked S homeolog): (NF stage 20, RNA in situ) PMID:18521943
- rbp4l.L: (NF stage 27, RNA in situ) PMID:22826267
- rcc2.L: (NF stage 27, RNA in situ) PMID:18094028
- rcsd1.L: (NF stage 20, RNA in situ) PMID:28237811
- rdh10.L: (NF stage 29 and 30, RNA in situ) PMID:20563993; (NF stage 10.5, RNA in situ) PMID:29217200; 10 more
- rdh10.S: (NF stage 11, RNA in situ) PMID:19141675; (NF stage 18, RNA in situ) PMID:19141675; 4 more
- ret.S: (NF stage 26 to 32, RNA in situ) PMID:28634230
- rfx1.L: (NF stage 26, RNA in situ) PMID:22227339
- rfx6.L: (NF stage 20, RNA in situ) PMID:21215266; (NF stage 15, RNA in situ) PMID:21215266
- rheb.L: (NF stage 26 to 32, RNA in situ) PMID:28634230
- rhoa.L: (NF stage 13, RNA in situ) PMID:10556059; (NF stage 23, RNA in situ) PMID:10556059
- rhob.S: (NF stage 14, RNA in situ) PMID:17049930; (NF stage 26, RNA in situ) PMID:15298682; 1 more
- ripply2.2.S: (NF stage 29 and 30, RNA in situ) PMID:16586348; (NF stage 29 and 30, RNA in situ) PMID:18035347; 2 more
- ripply2.S (ripply transcriptional repressor 2 S homeolog): (NF stage 19 to 27, RNA in situ) PMID:22826267; (NF stage 29 and 30, RNA in situ) PMID:18035347; 1 more
- ripply3.S: (NF stage 20 to 22, RNA in situ) PMID:22354841; (NF stage 18, RNA in situ) PMID:22354841; 1 more
- rmnd5a.L: (NF stage 33 and 34, RNA in situ) PMID:25793641
- rnd1.L: (NF stage 20 to 22, RNA in situ) PMID:10556059; (NF stage 13, RNA in situ) PMID:10556059; 2 more
- ror2.L: (NF stage 25, RNA in situ) PMID:22028899; (NF stage 20, RNA in situ) PMID:19660447
- rpf2.S: (NF stage 24 to 26, RNA in situ) PMID:15254896; (NF stage 28 to 29/30, RNA in situ) PMID:15254896
- rpl4.L: (NF stage 32, RNA in situ) PMID:9375795
- rpl5.L: (NF stage 32, RNA in situ) PMID:9375795
- rps15a.L: (NF stage 32, RNA in situ) PMID:9375795
- rps3.L: (NF stage 32, RNA in situ) PMID:9375795; (NF stage 35 and 36, RNA in situ) PMID:9375795
- rreb1.L: (NF stage 13, RNA in situ) PMID:15763213
- rspo2.L: (NF stage 15, RNA in situ) PMID:15469841; (NF stage 33 and 34 to 35/36, RNA in situ) PMID:25156440
- rtn2.L: (NF stage 19, RNA in situ) PMID:15765506; (NF stage 20, RNA in situ) PMID:15765506; 1 more
- runx1.L: (NF stage 31, RNA in situ) PMID:20433948; (NF stage 26 to 27, RNA in situ) PMID:23637333; 4 more
- runx3.L: (NF stage 31, RNA in situ) PMID:20433948
- ruvbl1.S: (NF stage 29 and 30, RNA in situ) PMID:10842076; (NF stage 26, RNA in situ) PMID:10842076
- ruvbl2.L: (NF stage 35 and 36, RNA in situ) PMID:10842076
- ryk.S: (NF stage 25, RNA in situ) PMID:22028899; (NF stage 35 and 36, RNA in situ) PMID:22028899
- sall1.L: (NF stage 10.5, RNA in situ) PMID:24715458; (NF stage 12, RNA in situ) PMID:24715458; 5 more
- sall3.L: (NF stage 14, RNA in situ) PMID:19595764; (NF stage 20 to 22, RNA in situ) PMID:19595764; 2 more
- sall4.L: (NF stage 28, RNA in situ) PMID:15844096
- sdc4.L: (NF stage 12 to 20, RNA in situ) PMID:27235146
- sdc4.S: (NF stage 19, RNA in situ) PMID:27235146
- sebox.L: (NF stage 10.5, RNA in situ) PMID:26285158; (NF stage 11, RNA in situ) PMID:26285158; 1 more
- sec23ip.S: (NF stage 26, RNA in situ) PMID:20308572
- sema3a.L: (NF stage 32, RNA in situ) PMID:18985750; (NF stage 14 to 15, RNA in situ) PMID:18985750; 7 more
- sema4b.S (semaphorin 4B S homeolog): (NF stage 23 to 27, RNA in situ) PMID:18985750; (NF stage 28 to 32, RNA in situ) PMID:18985750; 1 more
- sema5b.S: (NF stage 23 to 27, RNA in situ) PMID:18985750; (NF stage 28 to 32, RNA in situ) PMID:18985750
- sema6a.S: (NF stage 28, RNA in situ) PMID:18985750
- sema6b.L: (NF stage 13, RNA in situ) PMID:18985750
- serpine2.L: (NF stage 10, RNA in situ) PMID:25758225
- set.S: (NF stage 15, RNA in situ) PMID:16426602; (NF stage 17, RNA in situ) PMID:16426602; 1 more
- sfrp1.L: (NF stage 18, RNA in situ) PMID:23482489; (NF stage 17, RNA in situ) PMID:9806925; 2 more
- sfrp2.S: (NF stage 20, RNA in situ) PMID:10960783
- sfrp5.L: (NF stage 23 to 24, RNA in situ) PMID:19224982
- sh3bgr.L (SH3 domain binding glutamate-rich protein L homeolog): (NF stage 11, RNA in situ) PMID:26116879; (NF stage 29 and 30, RNA in situ) PMID:26116879
- sh3bgrl.L (SH3 domain binding glutamate-rich protein like L homeolog): (NF stage 12, RNA in situ) PMID:26116879
- sh3bp5l.L: (NF stage 26 to 29/30, RNA in situ) PMID:17981148; (NF stage 27 to 28, RNA in situ) PMID:17981148; 1 more
- shh.L: (NF stage 32, RNA in situ) PMID:15617676; (NF stage 15, RNA in situ) PMID:25343614; 3 more
- shisa2.L: (NF stage 18, RNA in situ) PMID:16741873; (NF stage 26, RNA in situ) PMID:17065233; 2 more
- shroom1.L: (NF stage 10.5, RNA in situ) PMID:19384856; (NF stage 17, RNA in situ) PMID:19384856
- shroom2.L: (NF stage 10.5, RNA in situ) PMID:19384856
- sia1.L: (NF stage 8, RNA in situ) PMID:22492356; (NF stage 10.5, RNA in situ) PMID:26004508
- six1.L: (NF stage 20 to 26, RNA in situ) PMID:16271713
- six2.L (SIX homeobox 2 L homeolog): (NF stage 29 and 30, RNA in situ) PMID:11231090
- six2.S: (NF stage 28 to 29/30, RNA in situ) PMID:11231090; (NF stage 39, RNA in situ) PMID:11231090
- slc12a1.L: (NF stage 18, RNA in situ) PMID:15614783; (NF stage 35 and 36, RNA in situ) PMID:18715948
- slc16a3.L: (NF stage 18, RNA in situ) PMID:15763213
- slc18a2.L: (NF stage 10, RNA in situ) PMID:22811272
- slc20a1.L (solute carrier family 20 member 1 L homeolog): (NF stage 22, RNA in situ) PMID:16531124; (NF stage 25, RNA in situ) PMID:16531124
- slc25a17.L: (NF stage 27, RNA in situ) PMID:24801179; (NF stage 33 and 34, RNA in situ) PMID:24801179
- slc2a1.L (solute carrier family 2 (facilitated glucose transporter), member 1 L homeolog): (NF stage 13, RNA in situ) PMID:17486538; (NF stage 12, RNA in situ) PMID:17486538; 1 more
- slc43a2.L: (NF stage 37 and 38, RNA in situ) PMID:21069826
- slc5a8.L: (NF stage 22 to 26, RNA in situ) PMID:12915320
- slurp1l.S: (NF stage 28, RNA in situ) PMID:12204257; (NF stage 24, RNA in situ) PMID:12204257
- smad1.S: (NF stage 26 to 32, RNA in situ) PMID:28634230
- smad2.S: (NF stage 25 to 28, RNA in situ) PMID:15496439; (NF stage 10.25, RNA in situ) PMID:11404094
- smad3.L: (NF stage 10.5, RNA in situ) PMID:11404094
- smo.L: (NF stage 20, RNA in situ) PMID:27320915; (NF stage 23 to 25, RNA in situ) PMID:27320915; 2 more
- smoc1.L: (NF stage 17, RNA in situ) PMID:19414592
- smurf1.L: (NF stage 14, RNA in situ) PMID:16973150
- smurf2.S: (NF stage 9 to 12, RNA in situ) PMID:22674516
- snai1.S: (NF stage 11, RNA in situ) PMID:16982047; (NF stage 11.5 to 14, RNA in situ) PMID:16943273
- snai2.L: (NF stage 13, RNA in situ) PMID:8305705; (NF stage 10.5, RNA in situ) PMID:8305705; 10 more
- snrpe.L: (NF stage 28, RNA in situ) PMID:15893974
- snx27.L: (NF stage 10.5, RNA in situ) PMID:23722234
- sox11.L: (NF stage 10.5, RNA in situ) PMID:23874955
- sox17b.S: (NF stage 10.5, RNA in situ) PMID:22492356
- sox18.S: (NF stage 28 to 29/30, RNA in situ) PMID:16193513
- sox2.L: (NF stage 12, RNA in situ) PMID:22492356; (NF stage 10.5, RNA in situ) PMID:28654420
- sox2.S: (NF stage 35 and 36, RNA in situ) PMID:27320915
- sox3.S: (NF stage 28 to 32, RNA in situ) PMID:17089409
- sox4.L (SRY-box 4 L homeolog): (NF stage 10.5, RNA in situ) PMID:23874955
- sox5.S: (NF stage 18, RNA in situ) PMID:25453832; (NF stage 15, RNA in situ) PMID:22764049; 1 more
- sox7.L: (NF stage 26, RNA in situ) PMID:23637333
- sox8.L: (NF stage 41, RNA in situ) PMID:21490068
- sox9.S: (NF stage 28, RNA in situ) PMID:18721802
- sp5.S: (NF stage 27, RNA in situ) PMID:22826267; (NF stage 19, RNA in situ) PMID:22826267
- sp5l.S: (NF stage 16, RNA in situ) PMID:12049774; (NF stage 10.5, RNA in situ) PMID:12049774; 2 more
- sparc.S: (NF stage 43, RNA in situ) PMID:7848827; (NF stage 18, RNA in situ) PMID:7848827
- spib.L: (NF stage 32, RNA in situ) PMID:28584091
- srl.L: (NF stage 13, RNA in situ) PMID:19347954; (NF stage 13 to 45, RNA in situ) PMID:15763213
- srsf12.L (serine/arginine-rich splicing factor 12 L homeolog): (NF stage 20, RNA in situ) PMID:18521943; (NF stage 25, RNA in situ) PMID:18521943
- srsf3.S (serine/arginine-rich splicing factor 3 S homeolog): (NF stage 20, RNA in situ) PMID:18521943
- ssbp2.L (single-stranded DNA binding protein 2 L homeolog): (NF stage 20, RNA in situ) PMID:37794075; (NF stage 23, RNA in situ) PMID:37794075; 2 more
- sst.S: (NF stage 32, RNA in situ) PMID:22121111
- st13.S: (NF stage 26 to 32, RNA in situ) PMID:28634230
- st8sia1.L (ST8 alpha-N-acetyl-neuraminide alpha-2,8-sialyltransferase 1 L homeolog): (NF stage 13, RNA in situ) PMID:18095347; (NF stage 19, RNA in situ) PMID:18095347; 2 more
- stau2.L: (NF stage 15, RNA in situ) PMID:22162130
- stau2.S: (NF stage 15, RNA in situ) PMID:22162130
- stim1.L: (NF stage 10.5, RNA in situ) PMID:22507908; (NF stage 20, RNA in situ) PMID:22507908; 1 more
- stk3.S (serine/threonine kinase 3 S homeolog): (NF stage 18, RNA in situ) PMID:15893974
- sulf1.L: (NF stage 29 and 30 to 44, RNA in situ) PMID:18617162; (NF stage 14, RNA in situ) PMID:19059363
- suz12.S: (NF stage 11, RNA in situ) PMID:25617436; (NF stage 10, RNA in situ) PMID:25617436
- szl.L: (NF stage 18, RNA in situ) PMID:25758225; (NF stage 20, RNA in situ) PMID:10960783; 7 more
- tagln2.S: (NF stage 42, RNA in situ) PMID:21531708
- tal1.L: (NF stage 26, RNA in situ) PMID:28584091; (NF stage 32, RNA in situ) PMID:28584091; 2 more
- tal1.S (T-cell acute lymphocytic leukemia 1 S homeolog): (NF stage 27, RNA in situ) PMID:9636076; (NF stage 27, RNA in situ) PMID:19648921; 15 more
- tbx1.L: (NF stage 20, RNA in situ) PMID:28219948
- tbx1.S: (NF stage 15 to 16, RNA in situ) PMID:15736267; (NF stage 13, RNA in situ) PMID:19660447; 4 more
- tbx18.L: (NF stage 33 and 34, RNA in situ) PMID:26811386; (NF stage 35 and 36, RNA in situ) PMID:26811386
- tbx20.L: (NF stage 20, RNA in situ) PMID:28237811
- tbx3.L: (NF stage 10.5, RNA in situ) PMID:24319661; (NF stage 12.5, RNA in situ) PMID:24319661; 3 more
- tbx3.S: (NF stage 28, RNA in situ) PMID:10704879
- tbx5.L: (NF stage 35 and 36, RNA in situ) PMID:30352852; (NF stage 42, RNA in situ) PMID:12112877; 1 more
- tbx5.S: (NF stage 28, RNA in situ) PMID:21515365; (NF stage 28, RNA in situ) PMID:17869240
- tbx6.L: (NF stage 20, RNA in situ) PMID:19035338; (NF stage 28, RNA in situ) PMID:29478923; 13 more
- tbx6r.L: (NF stage 25, RNA in situ) PMID:17051478; (NF stage 16, RNA in situ) PMID:17051478; 3 more
- tbxt.L (T-box transcription factor Tr L homeolog): (NF stage 11.5, RNA in situ) PMID:29472839; (NF stage 11.5, RNA in situ) PMID:18614163; 46 more
- tbxt.S: (NF stage 17, RNA in situ) PMID:26198637; (NF stage 9 to 12, RNA in situ) PMID:21098561; 142 more
- tcf15.L: (NF stage 14, RNA in situ) PMID:22309705; (NF stage 17, RNA in situ) PMID:15602702; 10 more
- tcf21.L: (NF stage 35 and 36, RNA in situ) PMID:20431116
- tcf3.L: (NF stage 31, RNA in situ) PMID:9739131; (NF stage 14, RNA in situ) PMID:9739131; 3 more
- tcf7.S: (NF stage 28 to 35/36, RNA in situ) PMID:25156440
- tcf7l1.L: (NF stage 10.5, RNA in situ) PMID:18687117; (NF stage 14, RNA in situ) PMID:18687117
- tead1.S: (NF stage 23, RNA in situ) PMID:17939122; (NF stage 17, RNA in situ) PMID:17939122
- tead2.S: (NF stage 27, RNA in situ) PMID:17939122; (NF stage 17, RNA in situ) PMID:17939122
- tek.L: (NF stage 32, RNA in situ) PMID:24693479; (NF stage 32, RNA in situ) PMID:18093808
- tek.S: (NF stage 26, RNA in situ) PMID:23637333
- tgfb1.L: (NF stage 27, RNA in situ) PMID:10906463; (NF stage 25, RNA in situ) PMID:10906463
- tgfbi.L: (NF stage 32, RNA in situ) PMID:37670778
- tgif2.L: (NF stage 17, RNA in situ) PMID:18094028; (NF stage 10, RNA in situ) PMID:18094028
- thbs1.L: (NF stage 29 and 30 to 32, RNA in situ) PMID:9566958; (NF stage 33 and 34, RNA in situ) PMID:9566958
- thbs4.S: (NF stage 14, RNA in situ) PMID:9566958; (NF stage 13 to 29/30, RNA in situ) PMID:15763213
- thra.L: (NF stage 63, RNA in situ) PMID:9806769
- thrb.L: (NF stage 63, RNA in situ) PMID:9806769
- thy1.L: (NF stage 21, RNA in situ) PMID:17266950; (NF stage 17, RNA in situ) PMID:17065233; 2 more
- tle4.S: (NF stage 32, RNA in situ) PMID:21089078
- tle5.S: (NF stage 22, RNA in situ) PMID:10704855; (NF stage 22 to 32, RNA in situ) PMID:21089078
- tlx1.L: (NF stage 18, RNA in situ) PMID:27576864; (NF stage 24, RNA in situ) PMID:27576864; 3 more
- tmem52.L: (NF stage 11 to 11.5, RNA in situ) PMID:11784032
- tmod4.L: (NF stage 15, RNA in situ) PMID:25431137
- tnc.L: (NF stage 32, RNA in situ) PMID:19389348
- tnnc1.S: (NF stage 14 to 15, RNA in situ) PMID:21839736
- tnni1.2.L: (NF stage 29 and 30, RNA in situ) PMID:12049779; (NF stage 22, RNA in situ) PMID:12049779; 1 more
- tnni2.S: (NF stage 22, RNA in situ) PMID:12049779; (NF stage 29 and 30, RNA in situ) PMID:12049779
- tnni3.L: (NF stage 37 and 38, RNA in situ) PMID:22988910; (NF stage 40, RNA in situ) PMID:11291856
- tob2.L: (NF stage 16, RNA in situ) PMID:28096217
- top2a.L: (NF stage 26 to 32, RNA in situ) PMID:28634230
- tpbg.S: (NF stage 19, RNA in situ) PMID:22100263
- tpm2.L: (NF stage 28, RNA in situ) PMID:10235394; (NF stage 25, RNA in situ) PMID:10235394
- trabd2a.L: (NF stage 10.5, RNA in situ) PMID:22726442
- tril.L: (NF stage 10, RNA in situ) PMID:27633996; (NF stage 12, RNA in situ) PMID:27633996; 1 more
- trpm7.L: (NF stage 19, RNA in situ) PMID:21145885; (NF stage 28, RNA in situ) PMID:21145885; 2 more
- tsc1.L: (NF stage 35 and 36, RNA in situ) PMID:24733901
- tsc2.L: (NF stage 35 and 36, RNA in situ) PMID:24733901
- tspan18.S: (NF stage 15, RNA in situ) PMID:24360908
- tspan7.L: (NF stage 31, RNA in situ) PMID:22940433; (NF stage 26, RNA in situ) PMID:22940433
- tsr2.L: (NF stage 29 and 30, RNA in situ) PMID:21896182
- ttr.L: (NF stage 29 and 30 to 35/36, RNA in situ) PMID:11335125
- twist1.L: (NF stage 26, RNA in situ) PMID:34161771
- twist1.S: (NF stage 18 to 19, RNA in situ) PMID:2590945; (NF stage 14 to 16, RNA in situ) PMID:2590945; 2 more
- twsg2.S (twisted gastrulation homolog 2 S homeolog): (NF stage 33 and 34, RNA in situ) PMID:15005575; (NF stage 27, RNA in situ) PMID:15005575
- txnip.L: (NF stage 26 to 32, RNA in situ) PMID:28634230
- ube2c.S: (NF stage 26 to 32, RNA in situ) PMID:28634230
- ube2d4.L: (NF stage 28, RNA in situ) PMID:18021256
- uchl5.L (ubiquitin C-terminal hydrolase L5 L homeolog): (NF stage 11, RNA in situ) PMID:28198400; (NF stage 10.5, RNA in situ) PMID:28198400
- uncx.S: (NF stage 22, RNA in situ) PMID:23401059; (NF stage 21, RNA in situ) PMID:23401059; 2 more
- usf1.S (upstream transcription factor 1 S homeolog): (NF stage 25 to 33/34, RNA in situ) PMID:18585979; (NF stage 25, RNA in situ) PMID:18585979; 1 more
- usf2.S: (NF stage 25, RNA in situ) PMID:18585979; (NF stage 10.5, RNA in situ) PMID:18585979; 4 more
- usp39.L: (NF stage 26 to 32, RNA in situ) PMID:28634230
- usp7.S: (NF stage 26 to 32, RNA in situ) PMID:28634230
- vangl1.L: (NF stage 25, RNA in situ) PMID:22028899; (NF stage 35 and 36, RNA in situ) PMID:22028899
- vangl2.L: (NF stage 35 and 36, RNA in situ) PMID:22028899; (NF stage 28, RNA in situ) PMID:12074560; 1 more
- vcan.L: (NF stage 16, RNA in situ) PMID:18956330; (NF stage 23, RNA in situ) PMID:18486123; 5 more
- vegt.L: (NF stage 11, RNA in situ) PMID:16530041; (NF stage 11, RNA in situ) PMID:17205110; 11 more
- ventx1.2.S: (NF stage 11 to 12, RNA in situ) PMID:22492356; (NF stage 10.5, RNA in situ) PMID:9806909; 1 more
- ventx1.L: (NF stage 10.5, RNA in situ) PMID:28654420
- ventx2.2.L (VENT homeobox 2, gene 2 L homeolog): (NF stage 18, RNA in situ) PMID:17507400; (NF stage 13, RNA in situ) PMID:21687713; 5 more
- ventx2.L: (NF stage 10.5, RNA in situ) PMID:28654420; (NF stage 11.5, RNA in situ) PMID:11704665; 2 more
- vgll2.L: (NF stage 19, RNA in situ) PMID:20712000
- washc2c.L: (NF stage 35 and 36, RNA in situ) PMID:18094028
- wee2.L: (NF stage 25, RNA in situ) PMID:12217326; (NF stage 19, RNA in situ) PMID:12217326; 2 more
- wnt11.L: (NF stage 10, RNA in situ) PMID:17475493
- wnt11.S: (NF stage 10.25, RNA in situ) PMID:10769246; (NF stage 35 and 36, RNA in situ) PMID:22028899; 4 more
- wnt11b.L: (NF stage 10.5, RNA in situ) PMID:29478852; (NF stage 35 and 36, RNA in situ) PMID:22028899; 6 more
- wnt2.L: (NF stage 35 and 36, RNA in situ) PMID:27320915; (NF stage 33 and 34, RNA in situ) PMID:27320915
- wnt2b.L: (NF stage 35 and 36 to 37/38, RNA in situ) PMID:22791896; (NF stage 33 and 34, RNA in situ) PMID:27320915; 8 more
- wnt4.L (Wnt family member 4 L homeolog): (NF stage 10.5 to 11.5, RNA in situ) PMID:20805504; (NF stage 33 and 34, RNA in situ) PMID:20805504; 6 more
- wnt5a.L (Wnt family member 5A L homeolog): (NF stage 12.5, RNA in situ) PMID:26285158; (NF stage 18, RNA in situ) PMID:16274967; 1 more
- wnt5b.S: (NF stage 15, RNA in situ) PMID:18981481; (NF stage 35 and 36, RNA in situ) PMID:22028899; 1 more
- wnt6.S: (NF stage 35 and 36, RNA in situ) PMID:22028899
- wnt7b.L: (NF stage 25, RNA in situ) PMID:22028899
- wnt8a.L: (NF stage 10.5 to 11.5, RNA in situ) PMID:17259304; (NF stage 21, RNA in situ) PMID:17266950; 33 more
- wt1.S (WT1 transcription factor S homeolog): (NF stage 33 and 34 to 35/36, RNA in situ) PMID:25446030; (NF stage 20, RNA in situ) PMID:16818449; 3 more
- xbp1.L: (NF stage 12, RNA in situ) PMID:25398881; (NF stage 11, RNA in situ) PMID:33098302
- xmc.S: (NF stage 11, RNA in situ) PMID:11900970; (NF stage 11 to 12, RNA in situ) PMID:11900970; 1 more
- xpo1.S: (NF stage 10.5, RNA in situ) PMID:16291789
- ywhab.L: (NF stage 25, RNA in situ) PMID:16607644
- ywhae.L: (NF stage 22, RNA in situ) PMID:12930777
- ywhae.S (tyrosine 3-monooxygenase/tryptophan 5-monooxygenase activation protein epsilon S homeolog): (NF stage 25, RNA in situ) PMID:16607644
- ywhaq.L: (NF stage 27, RNA in situ) PMID:12930777
- zar1l.S: (NF stage 12, RNA in situ) PMID:19371384; (NF stage 8 to 12, RNA in situ) PMID:19371384
- zbtb17.S (zinc finger and BTB domain containing 17 S homeolog): (NF stage 11, RNA in situ) PMID:15804567
- zbtb33.S: (NF stage 37 and 38, RNA in situ) PMID:19158185
- zeb1.L: (NF stage 13 to 14, RNA in situ) PMID:16518800
- zeb2.L: (NF stage 18, RNA in situ) PMID:18182442
- zeb2.S: (NF stage 28, RNA in situ) PMID:10842070; (NF stage 11, RNA in situ) PMID:22813747; 1 more
- zfand6.S: (NF stage 18, RNA in situ) PMID:24623074; (NF stage 16, RNA in situ) PMID:24623074; 1 more
- zfp36l1.L: (NF stage 19 to 20, RNA in situ) PMID:18418350; (NF stage 28, RNA in situ) PMID:23342169
- zfpm1.L (zinc finger protein, FOG family member 1 L homeolog): (NF stage 26 to 27, RNA in situ) PMID:23637333
- zic1.S: (NF stage 14, RNA in situ) PMID:22056782; (NF stage 12, RNA in situ) PMID:22056782
- zic2.L (Zic family member 2 L homeolog): (NF stage 12, RNA in situ) PMID:22056782
- zic3.S: (NF stage 19 to 23, RNA in situ) PMID:16871625; (NF stage 35 and 36, RNA in situ) PMID:9342348; 1 more
- znf703.L (zinc finger protein 703 L homeolog): (NF stage 10.5 to 11, RNA in situ) PMID:30111657; (NF stage 10.5, RNA in situ) PMID:30111657
- znf703.S: (NF stage 16 to 19, RNA in situ) PMID:29086464; (NF stage 16, RNA in situ) PMID:29086464

Structure: mesoderm
Primary germ layer that is the middle of the embryo's germ layers, between the endoderm and ectoderm.
Identifier: XAO:0000050
Parent terms: is a primary germ layer
